GO term: carnosine synthase activity
Species: Sus scrofa
Database: Gene Ontology annotations
Description: Catalysis of the reaction: beta-alanine + L-histidine + ATP = carnosine + ADP + phosphate + H+.
Identifier: GO:0047730
Parent terms: is a acid-amino acid ligase activity
Aspect: molecular function
Evidence codes: IBA biological aspect of ancestor; IEA electronic annotation

Genes annotated directly (1):
- CARNS1 (carnosine synthase 1): enables, IEA; IBA
